Disease: lower respiratory tract disease
Species: Rattus norvegicus
Database: Alliance of Genome Resources disease annotations
Description: A respiratory system disease which involves the lower respiratory tract.
Identifier: DOID:0050161
Parent terms: is a respiratory system disease
Child terms with annotated genes: bronchial disease (778); pleural disease (67); lung disease (1344)
Further genes annotated only to more specific terms: 1361
Evidence codes: IEA electronic annotation

Associated genes (3):
- Il1b (interleukin 1 beta): implicated via orthology, IEA based on IL1B (Hsa)
- Fut2 (fucosyltransferase 2): implicated via orthology, IEA based on FUT2 (Hsa)
- Ager (advanced glycosylation end product-specific receptor): implicated via orthology, IEA based on AGER (Hsa)
